# methyclothiazide

Organism: Homo sapiens
Source: DSigDB
Evidence: approved drug, PubChem bioassay activity

Targets (2):
- SLC12A3 (solute carrier family 12 member 3)
- NFE2L2 (NFE2 like bZIP transcription factor 2): Ratio Potency (uM) 21.9567 uM; Potency 26.6011 uM
